Gene list: H3K36me3_Duodenum Mucosa
Species: Homo sapiens
Database: Harmonizome dataset Roadmap Epigenomics Histone Modification Site Profiles
Set type: histone modification site profile
Association: gene-histone modification site profile associations by modification of histone near gene in cell or tissue
Measurement: histone DNA-binding by ChIP-seq

Genes (171):
ADAMTS13, AGER, AGPAT4-IT1, ANKRD30BL, ARHGAP42, B3GALT5, BACE1-AS, C9orf153, CCDC125, CTAGE7P, CYCSP52, DNAJB7, DPRXP4, EIF2B4, EXOC3L4, EXOSC4, F2RL2, FAM174C, FERMT3, FHDC1, FKSG29, FLJ45513, GABRR2, GMPPB, GPR52,
H3C6, HNF1A-AS1, HUS1B, IGFLR1, KAT14, KDM6B, KLRA1P, LINC00102, LOC100129617, LOC100130705, LOC100505715, LOC100506124, LOC100506314, LOC100507600, LRRTM2, MGC16142, MIR103A1, MIR103B1, MIR107, MIR1301, MIR135A1, MIR144, MIR190A, MIR198, MIR2116,
MIR222, MIR2278, MIR23A, MIR23AHG, MIR24-2, MIR26A2, MIR27A, MIR30B, MIR31, MIR3192, MIR328, MIR3654, MIR3942, MIR451A, MIR451B, MIR4633, MIR4646, MIR4648, MIR4653, MIR4656, MIR4672, MIR4691, MIR4721, MIR4730, MIR4731,
MIR4743, MIR5047, MIR548D1, MIR590, MIR629, MIR641, MIR671, MIRLET7D, MRPL50, NPR2, NR1H3, NRTN, NUMBL, OR10AD1, PGBD3, PIK3C2A, PMS2CL, PRAG1, PRKD3, PRSS48, PTPRA, PWARSN, RAD54L2, RC3H1, RGL4,
RMDN2, ROCK1P1, RPA4, RPL13P5, RPL19P12, RPL23AP32, RPS15A, SCARNA15, SCARNA5, SCARNA9L, SF3B4, SHANK2, SIPA1L1, SNORA10, SNORA11B, SNORA2A, SNORA3B, SNORA4, SNORA41, SNORA47, SNORA55, SNORA62, SNORA63, SNORA70, SNORA70D,
SNORA70G, SNORA74A, SNORA74B, SNORD105B, SNORD107, SNORD11, SNORD117, SNORD119, SNORD124, SNORD126, SNORD127, SNORD138, SNORD15B, SNORD18C, SNORD29, SNORD30, SNORD31, SNORD32A, SNORD33, SNORD34, SNORD38B, SNORD42A, SNORD4A, SNORD58C, SNORD59B,
SNORD66, SNORD80, SNORD83A, SNORD88B, SNORD97, SNORD99, SNX17, SPATA31H1, SYNPO, TAS2R3, TIAM2, TMEM214, TRPV1, TXNRD3, ZBED10P, ZBTB20-AS1, ZGLP1, ZMAT2, ZNF189, ZNF300, ZNF404
